Organism: Homo sapiens
Source: Enrichr library GO Biological Process 2026
Set type: genes annotated to a Gene Ontology biological process
Resource: http://www.geneontology.org/

Genes (13):
TBX2, SOX4, KDM2B, SHROOM2, C12orf57, IFT122, SOX12, NF1, TENM3, SKI, TH, VEGFA, SOX11

Gene set: Camera-type Eye Morphogenesis (GO:0048593)
